GO term: catalytic activity, acting on DNA
Species: Drosophila melanogaster
Database: Gene Ontology annotations
Description: Catalytic activity that acts to modify DNA.
Identifier: GO:0140097
Parent terms: is a catalytic activity, acting on a nucleic acid
Child terms with annotated genes: DNA strand exchange activity (4); DNA ligase activity (3); DNA photolyase activity (2); DNA topoisomerase activity (5); DNA nuclease activity (55); ATP-dependent activity, acting on DNA (66); DNA-methyltransferase activity (1); DNA N-glycosylase activity (5); DNA polymerase activity (10); DNA demethylase activity (3); 5'-deoxyribose-5-phosphate lyase activity (2); cohesin loader activity (2); tyrosyl-DNA phosphodiesterase activity (1); DNA 5-methylcytosine dioxygenase activity (2); cohesin unloader activity (2); DNA/DNA annealing activity (3)
Aspect: molecular function
Evidence codes: IEA electronic annotation

Genes annotated directly (1):
- Tet (Ten-Eleven Translocation (TET) family protein): enables, IEA

Further genes annotated to more specific terms (141):
- AlkB (AlkB)
- Blm (Bloom syndrome helicase)
- brm (brahma)
- CG10445 (uncharacterized protein)
- CG11403 (uncharacterized protein)
- CG12917 (uncharacterized protein)
- CG14062 (uncharacterized protein)
- CG14118 (uncharacterized protein)
- CG14120 (uncharacterized protein)
- CG3165 (uncharacterized protein)
- CG33346 (uncharacterized protein)
- CG3358 (uncharacterized protein)
- CG3819 (uncharacterized protein)
- CG4036 (uncharacterized protein)
- CG4049 (uncharacterized protein)
- CG42391 (uncharacterized protein)
- CG43345 (uncharacterized protein)
- CG6171 (uncharacterized protein)
- CG6839 (uncharacterized protein)
- CG7139 (uncharacterized protein)
- CG7376 (uncharacterized protein)
- CG8142 (uncharacterized protein)
- CG8679 (uncharacterized protein)
- Chd1 (Chromodomain-helicase-DNA-binding protein 1)
- Chd3 (Chd3)
- CHKov1 (CHK domain ov1)
- cutlet (cutlet)
- Dcr-1 (Dicer-1)
- Dcr-2 (Dicer-2)
- Ddx1 (Dead-box-1)
- Dna2 (DNA replication helicase/nuclease 2)
- DNAlig1 (DNA ligase 1)
- DNAlig3 (DNA ligase 3)
- DNAlig4 (DNA ligase 4)
- DNaseII (Deoxyribonuclease II)
- dom (domino)
- dpa (disc proliferation abnormal)
- Drep4 (DNA fragmentation factor-related protein 4)
- elg1 (enhanced level of genomic instability 1)
- EndoG (Endonuclease G)
- Etl1 (Etl1)
- Exd2 (Exonuclease 3'-5' domain-containing 2)
- Fancm (Fanconi anemia group M helicase)
- Fen1 (Flap endonuclease 1)
- Gen (XPG-like endonuclease)
- gkt (glaikit)
- Gnf1 (Germ line transcription factor 1)
- hay (haywire)
- hdm (hold'em)
- Hel89B (Helicase 89B)
- Ino80 (INO80 complex subunit)
- Irbp (Inverted repeat-binding protein)
- Iswi (Imitation SWI)
- kis (kismet)
- Ku80 (Ku80)
- lds (lodestar)
- Marcal1 (Marcal1)
- Mau2 (Mau2 sister chromatid cohesion factor)
- Mcm2 (Minichromosome maintenance 2)
- Mcm3 (Minichromosome maintenance 3)
- Mcm5 (Minichromosome maintenance 5)
- Mcm6 (Minichromosome maintenance 6)
- Mcm7 (Minichromosome maintenance 7)
- mei-9 (meiotic 9)
- mei-W68 (meiotic W68)
- Mi-2 (Mi-2)
- mle (maleless)
- Mlh1 (Mlh1)
- mre11 (meiotic recombination 11)
- Msh6 (Msh6)
- Mt2 (Methyltransferase 2)
- mtDNA-helicase (mitochondrial DNA helicase)
- mus201 (mutagen-sensitive 201)
- mus301 (mutagen-sensitive 301)
- mus81 (mus81)
- Nbr (Nibbler)
- Nipped-B (Nipped-B)
- Nthl1 (Nth-like DNA glycosylase 1)
- obe (obelus)
- Ogg1 (8-oxoguanine DNA glycosylase)
- okr (okra)
- pds5 (precocious dissociation of sisters 5)
- phr (photorepair)
- phr6-4 ((6-4)-photolyase)
- Pif1 (Pif1 DNA helicase)
- Pld3 (Phospholipase D family member 3)
- Pms2 (Pms2)
- PolA1 (DNA polymerase alpha subunit 1)
- PolD1 (DNA polymerase delta subunit 1)
- PolE1 (DNA polymerase epsilon subunit 1)
- PolG1 (DNA polymerase gamma subunit 1)
- PolH (DNA polymerase eta)
- PolI (DNA polymerase iota)
- PolQ (DNA polymerase theta)
- PolZ1 (DNA polymerase zeta subunit 1)
- pont (pontin)
- Rad17 (Rad17)
- Rad51D (Rad51 recombinase D)
- Rad9 (Rad9)
- rec (recombination-defective)
- RecQ4 (RecQ4 helicase)
- RecQ5 (RecQ5 helicase)
- rept (reptin)
- Rev1 (DNA polymerase Rev1)
- RfC3 (Replication factor C subunit 3)
- RfC38 (Replication factor C 38kD subunit)
- RfC4 (Replication factor C subunit 4)
- Rhau (RHAU helicase)
- rin (rasputin)
- RpLP0 (Ribosomal protein LP0)
- RpS3 (Ribosomal protein S3)
- Rrp1 (Recombination repair protein 1)
- Rtel1 (Regulator of telomere elongation helicase 1)
- Sid (Stress induced DNase)
- slx1 (nuclease slx1)
- Smug (Single-strand-selective monofunctional uracil-DNA glycosylase)
- Snm1 (Snm1)
- Snp (Snipper)
- spel1 (spellchecker1)
- spn-A (spindle A)
- spn-B (spindle B)
- spn-D (spindle D)
- Suv3 (Suv3 helicase)
- Tdg (Thymine DNA glycosylase)
- Tengl1 (Testis EndoG-Like 1)
- Tengl2 (Testis EndoG-Like 2)
- Tengl3 (Testis EndoG-Like 3)
- Tengl4 (Testis EndoG-Like 4)
- Top1 (Topoisomerase 1)
- Top2 (Topoisomerase 2)
- Top3alpha (Topoisomerase 3alpha)
- Top3beta (Topoisomerase 3beta)
- tos (tosca)
- Tudor-SN (Tudor staphylococcal nuclease)
- Ude (Uracil-DNA degrading factor)
- Upf1 (Upf1 RNA helicase)
- wapl (wings apart-like)
- WRNexo (WRN exonuclease)
- XNP (XNP)
- Xpd (Xeroderma pigmentosum D)
- Xrcc2 (X-ray repair cross complementing 2)
